Gene set: MP_ABNORMAL_HIPPOCAMPUS_CA1_REGION_MORPHOLOGY
Species: Mus musculus
Database: MSigDB 2026.2.Mm, Mammalian Phenotype Ontology
Description: any structural anomaly of a cytoarchitectural subregion of the Ammon's horn region of the hippocampal formation consisting primarily of pyramidal neurons; the pyramidal neurons of CA1 receive projections from pyramidal neurons of CA3 via the Schaffer collaterals and send outputs to the entorhinal cortex and to the subiculum
Exact source: MP:0008263

Members (28):
Nfix, Tmem151b, Eif4ebp2, Dpysl4, Abi2, Slc1a2, Mapt, Chmp2b, Zbtb20, Adcy3, Rgs2, Atp6v1b2, Ptpn6, Cav1, Clstn3, Agtr2, Brinp1, Trib2, Tlr3, Tnr, Reln, Cd81, Tubg1, Gabbr2, Hdac2,
Gabra5, Prnp, Gnptab
